Organism: Homo sapiens
Source: Enrichr library Rare Diseases AutoRIF Gene Lists
Set type: genes associated with a disease
Resource: https://amp.pharm.mssm.edu/geneshot/

Genes (102):
- RAMP1 (receptor activity modifying protein 1)
- PTH (parathyroid hormone)
- PNP (purine nucleoside phosphorylase)
- TRPA1 (transient receptor potential cation channel subfamily A member 1)
- CRP (C-reactive protein)
- POMC (proopiomelanocortin)
- CA2 (carbonic anhydrase 2)
- MIP (major intrinsic protein of lens fiber)
- NFE2L2 (NFE2 like bZIP transcription factor 2)
- MAL (mal, T cell differentiation protein (MAL blood group))
- FGG (fibrinogen gamma chain)
- ACE (angiotensin I converting enzyme)
- PTGS2 (prostaglandin-endoperoxide synthase 2)
- NODAL (nodal growth differentiation factor)
- RHO (rhodopsin)
- NPY (neuropeptide Y)
- MSN (moesin)
- AVP (arginine vasopressin)
- NAV1 (neuron navigator 1)
- ANG (angiogenin)
- NF1 (neurofibromin 1)
- TG (thyroglobulin)
- ADRA2A (adrenoceptor alpha 2A)
- CASP3 (caspase 3)
- ADA (adenosine deaminase)
- ADORA1 (adenosine A1 receptor)
- NSF (N-ethylmaleimide sensitive factor, vesicle fusing ATPase)
- NPS (neuropeptide S)
- MARS1 (methionyl-tRNA synthetase 1)
- CASP1 (caspase 1)
- MARCO (macrophage receptor with collagenous structure)
- PIP (prolactin induced protein)
- NGF (nerve growth factor)
- FOS (Fos proto-oncogene, AP-1 transcription factor subunit)
- HLA-B (major histocompatibility complex, class I, B)
- KIT (KIT proto-oncogene, receptor tyrosine kinase)
- IL6 (interleukin 6)
- GRK2 (G protein-coupled receptor kinase 2)
- F2 (coagulation factor II, thrombin)
- BPI (bactericidal permeability increasing protein)
- ECD (ecdysoneless cell cycle regulator)
- C7 (complement C7)
- ITCH (itchy E3 ubiquitin protein ligase)
- MSC (musculin)
- STAT3 (signal transducer and activator of transcription 3)
- STAM (signal transducing adaptor molecule)
- LCAT (lecithin-cholesterol acyltransferase)
- ADRB2 (adrenoceptor beta 2)
- BDNF (brain derived neurotrophic factor)
- HLA-A (major histocompatibility complex, class I, A)
- OSCAR (osteoclast associated Ig-like receptor)
- CAST (calpastatin)
- IL10 (interleukin 10)
- BOLL (boule RNA binding protein)
- ACR (acrosin)
- ASIC3 (acid sensing ion channel subunit 3)
- C5 (complement C5)
- ADAR (adenosine deaminase RNA specific)
- PTN (pleiotrophin)
- GFAP (glial fibrillary acidic protein)
- HLA-DQB1 (major histocompatibility complex, class II, DQ beta 1)
- KIN (Kin17 DNA and RNA binding protein)
- LBP (lipopolysaccharide binding protein)
- FES (FES proto-oncogene, tyrosine kinase)
- HEBP1 (heme binding protein 1)
- VIP (vasoactive intestinal peptide)
- MOS (MOS proto-oncogene, serine/threonine kinase)
- CCL2 (C-C motif chemokine ligand 2)
- C2 (complement C2)
- SRL (sarcalumenin)
- CSF3R (colony stimulating factor 3 receptor)
- NNT (nicotinamide nucleotide transhydrogenase)
- PTS (6-pyruvoyltetrahydropterin synthase)
- INS (insulin)
- NAPB (NSF attachment protein beta)
- KY (kyphoscoliosis peptidase)
- PRKN (parkin RBR E3 ubiquitin protein ligase)
- HLA-DRB1 (major histocompatibility complex, class II, DR beta 1)
- ICAM1 (intercellular adhesion molecule 1)
- C3 (complement C3)
- TST (thiosulfate sulfurtransferase)
- MPO (myeloperoxidase)
- CYP2D6 (cytochrome P450 family 2 subfamily D member 6 (gene/pseudogene))
- TNF (tumor necrosis factor)
- SCD (stearoyl-CoA desaturase)
- GAN (gigaxonin)
- PAM (peptidylglycine alpha-amidating monooxygenase)
- TLE5 (TLE family member 5, transcriptional modulator)
- C6 (complement C6)
- SCN9A (sodium voltage-gated channel alpha subunit 9)
- TRPV1 (transient receptor potential cation channel subfamily V member 1)
- BAD (BCL2 associated agonist of cell death)
- POLE (DNA polymerase epsilon, catalytic subunit)
- UGT1A1 (UDP glucuronosyltransferase family 1 member A1)
- ARC (activity regulated cytoskeleton associated protein)
- AFP (alpha fetoprotein)
- TAC1 (tachykinin precursor 1)
- RAN (RAN, member RAS oncogene family)
- KRT16 (keratin 16)
- CD14 (CD14 molecule)
- COIL (coilin)
- PALM (paralemmin)

Set: Complex regional pain syndrome
